Organism: Xenopus tropicalis
Source: Alliance of Genome Resources disease annotations
Evidence codes: IEA electronic annotation

Associated genes (4):
- pofut1 (protein O-fucosyltransferase 1): implicated via orthology, IEA based on POFUT1 (Hsa)
- poglut1 (protein O-glucosyltransferase 1): implicated via orthology, IEA based on POGLUT1 (Hsa)
- krt78.9 (keratin 78, gene 9): implicated via orthology, IEA based on KRT5 (Hsa)
- krt61 (keratin 61): implicated via orthology, IEA based on KRT5 (Hsa)

Further genes annotated to more specific terms (1):
adam10

Disease: Dowling-Degos disease
A pigmentation disease characterized by a reticulate pattern of abnormally dark skin coloring, particularly in the body's folds and creases.
Identifier: DOID:0060256
Synonyms: acropigmentatio reticularis; dark dot disease; DDD; Dowling-Degos-Kitamura disease; reticular pigment anomaly of flexures; RPK
Parent terms: is a Hyperpigmentation; is a Genetic Skin Diseases; is a Papulosquamous Skin Diseases
Child terms with annotated genes: reticulate acropigmentation of Kitamura (1)
